Organism: Homo sapiens
Source: Harmonizome dataset HMDB Metabolites of Enzymes
Set type: metabolite
Association: protein-metabolite associations by manual literature curation
Measurement: association by literature curation

Genes (34):
- DGAT1 (diacylglycerol O-acyltransferase 1)
- PNPLA4 (patatin like domain 4, phospholipase and triacylglycerol lipase)
- MOGAT3 (monoacylglycerol O-acyltransferase 3)
- APOC3 (apolipoprotein C3)
- P4HB (prolyl 4-hydroxylase subunit beta)
- PNPLA3 (patatin like domain 3, 1-acylglycerol-3-phosphate O-acyltransferase)
- CPT1B (carnitine palmitoyltransferase 1B)
- CEL (carboxyl ester lipase)
- PLB1 (phospholipase B1)
- APOE (apolipoprotein E)
- SLC27A1 (solute carrier family 27 member 1)
- DGAT2 (diacylglycerol O-acyltransferase 2)
- APOB (apolipoprotein B)
- CETP (cholesteryl ester transfer protein)
- CD36 (CD36 molecule (CD36 blood group))
- LIPG (lipase G, endothelial type)
- MGLL (monoglyceride lipase)
- LIPF (lipase F, gastric type)
- PNLIP (pancreatic lipase)
- MOGAT1 (monoacylglycerol O-acyltransferase 1)
- LIPE (lipase E, hormone sensitive type)
- APOA4 (apolipoprotein A4)
- CPT2 (carnitine palmitoyltransferase 2)
- LIPC (lipase C, hepatic type)
- CES1 (carboxylesterase 1)
- MOGAT2 (monoacylglycerol O-acyltransferase 2)
- MTTP (microsomal triglyceride transfer protein)
- APOA5 (apolipoprotein A5)
- CPT1A (carnitine palmitoyltransferase 1A)
- PNLIPRP2 (pancreatic lipase related protein 2 (gene/pseudogene))
- PNLIPRP1 (pancreatic lipase related protein 1)
- LPL (lipoprotein lipase)
- LIPA (lipase A, lysosomal acid type)
- APOA1 (apolipoprotein A1)

Gene set: TG(15:0/20:4(8Z,11Z,14Z,17Z)/22:4(7Z,10Z,13Z,16Z))
Link: http://www.hmdb.ca/metabolites/HMDB43705
